DOXYCYCLINE ANHYDROUS
Homo sapiens, DGIdb

Targets (22):
- ABCB1 (ATP binding cassette subfamily B member 1): NCI, PharmGKB
- ATG4B (autophagy related 4B cysteine peptidase): DTC
- BAZ2B (bromodomain adjacent to zinc finger domain 2B): DTC
- EHMT2 (euchromatic histone lysine methyltransferase 2): DTC
- ESR1 (estrogen receptor 1): PharmGKB
- F2RL1 (F2R like trypsin receptor 1): DTC
- FEN1 (flap structure-specific endonuclease 1): DTC
- KDM4A (lysine demethylase 4A): DTC
- KDM4E (lysine demethylase 4E): DTC
- MAPK14 (mitogen-activated protein kinase 14): NCI
- MAPK8 (mitogen-activated protein kinase 8): NCI
- MMP1 (matrix metallopeptidase 1): inhibitor; ChEMBL
- MMP13 (matrix metallopeptidase 13): inhibitor; ChEMBL
- MMP7 (matrix metallopeptidase 7): inhibitor; ChEMBL, GuideToPharmacology
- MMP8 (matrix metallopeptidase 8): inhibitor; ChEMBL, GuideToPharmacology
- MPO (myeloperoxidase): NCI
- MRPL36 (mitochondrial ribosomal protein L36): inhibitor; ChEMBL
- NOS2 (nitric oxide synthase 2): inhibitor; MyCancerGenomeClinicalTrial
- NR1I2 (nuclear receptor subfamily 1 group I member 2): PharmGKB
- RPSA (ribosomal protein SA): inhibitor; ChEMBL
- SOD1 (superoxide dismutase 1): DTC
- TH (tyrosine hydroxylase): NCI
